Organism: Homo sapiens
Source: TFLink, small-scale evidence

Targets (3):
- HOXA7 (homeobox A7): inferred by curator [TRRUST]; PMID 22085718, 29087512
- ZEB2 (zinc finger E-box binding homeobox 2): inferred by curator [TRRUST]; PMID 29087512, 23474752
- ZEB1 (zinc finger E-box binding homeobox 1): chromatin immunoprecipitation assay, inferred by curator [GTRD, TRRUST]; PMID 27924024, 29087512, 23474752

Transcription factor: PCGF2 (polycomb group ring finger 2)
